adult heart development (GO:0007512)
Rattus norvegicus, miEAA, GO Annotations indirect mature

microRNAs (1):
rno-miR-1-3p
